Organism: Rattus norvegicus
Source: Rat Genome Database disease ontology annotations
Evidence codes: ISO sequence orthology

Genes annotated directly (1):
- Cubn (cubilin): ISO from OMIM; ISO from ClinVar PMID:10080186

Disease: Chronic Benign Proteinuria
An autosomal recessive condition characterized by onset of isolated proteinuria in the first decade of life. The proteinuria is nonprogressive; affected individuals do not develop renal disease or impaired kidney function, and they do not have additional associated abnormalities.
Identifier: DOID:9005529
Synonyms: PROCHOB
Parent terms: is a proteinuria
